# mmu-miR-7213-3p

Organism: Mus musculus
Source: DIANA-TarBase v9

Targets supported by HITS-CLIP (2):
Rps20 Atxn1
